Organism: Dictyostelium discoideum
Source: Gene Ontology annotations
Aspect: biological process
Evidence codes: IGI genetic interaction

Genes annotated directly (2):
- corA (WD-40 repeat-containing protein): acts upstream of or within, IGI with UniProtKB:P54686 PMID:20506401
- DAip1 (WD40 repeat-containing protein): acts upstream of or within, IGI with corA PMID:20506401

GO term: mitotic cleavage furrow formation
Any cleavage furrow formation that is involved in mitotic cell cycle.
Identifier: GO:1903673
Parent terms: is a cleavage furrow formation; is a mitotic cytokinetic process
